Gene set: VI (part 2 of 2)
Species: Homo sapiens
Database: Harmonizome dataset Allen Brain Atlas Adult Human Brain Tissue Gene Expression Profiles
Set type: tissue
Association: gene-tissue associations by differential expression of gene across tissues
Measurement: gene expression by microarray

High expression, continued:
OXSR1, RNF144A, GPLD1, LOC401010, GMNN, BDNF, RPS18, SHF, DPRX, ZFP30, MTERF2, ECHDC2, SRRM3, DNAJC3-DT, PRSS3, EXOC4, LOC441722, PDK2, SMU1, TBCCD1, NFYC-AS1, KANSL1, FGF9, LGR6, H1-0,
KHNYN, KDM4D, ZIM2, DRG1, ICA1L, TRAPPC2B, TIGD6, FBXO25, NRXN2, FMR1, CTDSPL2, PRDM10, GNB5, XPO1, LUC7L2, PRCP, MARS2, AP4B1, HPS4, ZNF394, PLK5, SPTBN5, UTP6, NUP160, GFRA4,
OSGEP, LEMD3, TTI2, RC3H1, SULT2B1, CST6, FLJ38576, TMEM68, EEF1A1, H2BC18, MORC4, RBM4, DOP1B, MGC72080, HDAC8, USH1G, DCBLD2, SLTM, NCK1, SMYD4, PPP4R3A, TENM1, SUPT20HL1, KCND3, SCAF8,
CMTM7, HCG27, ANKRD12, RARS1, SND1-IT1, KAT8, SYCP3, EHD1, TCF4, SLC10A2, ZNF197, SLC29A2, ZHX1, HERPUD2, SFTPB, IGSF9B, TMEM163, NUP85, IGSF21, MTMR14, MARCHF7, ZNF23, ZNF329, EXPH5, AASDH,
HNRNPAB, CCNE1, BTBD17, C20orf204, RPL7A, COL4A2, ELMO2, LTV1, UTP15, MTO1, ZNF460, PDE7A, ZNF721, NGDN, RSBN1L, NMD3, CLIP1, VPS72, CEP112, ORC4, KHDC4, ALAS1, MED26, COQ9, C1orf56,
ENO2, CROCCP2, SLC35F4, TCF19, GNE, HMGN2P46, C9orf153, RADIL, TRDMT1, PHF20, LOC100287525, UNC13C, ACVR2B, PKN3, SEMA6C, IRAK1BP1, LOC646870, SDHB, PAG1, NCOA5, TSPO2, KCNK3, CCNL1, FOXN3, PDE3B,
PPP2R2D, RPUSD2, LOC253842, KMT5B, GFPT2, MYH14, ST6GALNAC4, ABHD14A, CTDSP2, ZBTB44, ICE2, ZNF354A, ZC3H8, POGZ, GLE1, SLC38A9, MAGIX, SS18L1, POLG2, MARCKS, PRPF39, ZNF654, ZNF442, TNRC18, PDCD4,
UNCX, PPP6R3, PTCH1, MOCOS, NUP42, EZH2, TLCD4, PCDHA1, GRXCR2, TUBGCP3, NUBP1, CWF19L2, APPL1, RETREG3, BMS1P1, SNX25, TRIR, TSPAN18, PCDHGA2, ZNF121, MOSPD3, KDM6A, PRSS21, NPM1P39, ARID3A,
ATP13A3, EYA3, GABRD

Low expression (2007):
LMF1, UAP1L1, VSTM4, PDE8A, SIL1, SH3BP4, RRP12, TMEM100, AGPAT1, ZNF710, PAMR1, PARP3, ADAMTS7, ADM, PDE6B, IGSF11, PDE8B, ARHGAP1, EFCAB6, PAPSS2, ALB, KCNE4, ANGPTL4, ARRDC2, MFSD2A,
GALNT2, SALL1, SLC12A7, DACH2, MYO1E, TPPP, DLEU7, UCP2, SHC2, ANGEL1, ZNF366, CGNL1, THBS4, GLG1, ZNF517, PLPPR3, RHOU, SILC1, TTF2, KIF19, SLC12A6, KLRC1, CYP46A1, GAB2, TRIM14,
PRR18, CPD, TNFRSF10B, ABCB1, MARCHF1, C1RL, SST, INPPL1, PDE7B, FIGN, BCAN, RAPGEF3, INHBB, VWF, LARP1, AGRN, MLEC, APBB2, SLC25A48, LRP5L, S100A1, HSD17B3, SHE, RIOX2, SEMA5A,
SPTBN1, PLEKHG3, POU2AF1, DOCK6, MTTP, CHMP4B, FRMD4B, CHI3L1, ICAM1, CEBPD, IKBIP, ADGRF5P2, MOV10, CD109, ZNF106, POU2AF3, TACC1, AGPAT4, SPTLC2, APLP1, GBA1, CRTAP, GSTT2, NKAIN3, ISG20,
CFAP58, INSM2, PRDM16-DT, FMO4, DNAI7, DIPK1C, MOCS1, SHTN1, NRP2, ITM2C, IER3, PHLDA3, EYA4, DAPK2, F13A1, BHMT2, UBE2R2, FGD3, ZSCAN5A, LRIG3, TENM4, ADA, NRARP, NFASC, BATF2,
OSBPL5, FOXL2, INSYN2B, LAYN, AKAP19, TAX1BP3, GXYLT2, TEDC1, HSPA2, GSTZ1, KXD1, LAMA3, TMEM181, ARFGEF2, KPNB1, H1-1, CFAP46, DCLK2, E2F1, SH3TC2, MAP4K4, SDC4, GBP2, CPO, AK7,
PEBP4, ROR2, STK32C, ZFHX4, RAC2, COL9A1, ACER3, PML, PALM2AKAP2, NTSR2, CARD10, PHGDH, LIMCH1, CH25H, ARHGAP35, MALL, NLRC4, CXCL14, HDLBP, CYB5R5, DIRAS3, FZD5, SLC1A4, SEMA3C, RSAD2,
TM7SF2, ATP2C2, DEPDC7, MORN3, P3H2, ITGA1, LDOC1, EDIL3, MT1E, USP11, THBS2, PROM1, NOTCH1, CPPED1, KCTD4, CRYGD, STUM, PLXND1, LOXL1, LHPP, GPR26, SLC2A5, CDH1, LAMC3, ITGA6,
KIAA0930, VRK2, KLHL25, PRDM16, SUN3, COQ2, APCDD1, USP14, AP5S1, COL12A1, ULK4, LAMA1, PRKCQ-AS1, SASH1, MVB12B, SGK3, MX1, LOC375196, TP53I13, SLCO1A2, FGD5, EMX2OS, STING1, CABCOCO1, EYA1,
PRKCQ, PDE4B, SLC48A1, PSRC1, LAMP1, RYBP, PCOLCE2, RHOBTB1, PDE11A, GPT2, DGAT2, TNFAIP6, RNF144B, THEMIS2, WDR7, SORT1, VWA1, TAFA4, MYBPC1, KICS2, SPSB1, EPHB2, FAM124A, MBP, PRRG1,
BRINP2, GLIS3, C1orf198, MFGE8, SH3KBP1, PLCB2, FOXO1, INF2, CDH11, ZFP69B, SHC4, MR1, EGFL7, DNAH12, CCN1, LRRC55, STYK1, DENND3, SOX10, HTRA1, MAPK8IP1, CBLN4, EPB41L4A, LOC100130331, RAB22A,
TAOK1, DLEC1, FN1, LINC00320, LHFPL2, SP140, PHLDB3, TSHZ2, CHRM2, HHIP, ZEB2, USP5, CHEK1, ZNF469, ATP8A1, CDC14B, PDGFC, GBP4, PABIR3, ZFHX4-AS1, STON2, TRIM58, LOC100240735, CARHSP1, C1QL2,
SMOC1, RNF125, SNX19, CAP1, SIPA1, HYCC1, PLAAT2, SAMD5, LTBP1, CHRM3, HMGB1P1, PTPRH, GNB4, NAV1, HTR4, CCDC150, HIP1R, TBC1D13, NOSTRIN, AGBL1, ARHGAP25, ARHGEF10, CANT1, ARHGDIA, FAM225B,
SH3RF1, PLEKHA2, JCAD, DIO2, HEXA, SNX1, IGSF1, CPNE4, RNASEH1, MT2A, GAB1, PLIN3, CNOT11, CACUL1, CENPE, ACSBG1, SECISBP2L, PMP2, TTC28, GTPBP4, VWA5A, HHAT, C4orf36, TBC1D22A-AS1, SREBF1,
BRCA1, RASAL1, FCGBP, NDRG1, CDH19, NT5E, LOC728743, TRIM34, PI16, LTBP4, FOXK2, BARD1, BHLHE40, MTURN, COL9A2, LHX6, C10orf105, DIMT1, ZFP36L2, KIF13B, MT1G, EMX2, KIF17, IL4R, ETV6,
VAV1, HMOX1, PTPN13, SNTA1, SLC39A11, SLC25A18, AEBP1, SPON1, C10orf90, ZC3HAV1, CRH, ARPC5, CELSR2, CMKLR1, BCAS1, MYO10, LOC100132831, PCDH7, CCDC191, BCL3, MAP6, AMOT, PARP1, SYNPO2, IFNAR1,
ERBIN, PDGFRA, KIF26A, CHP2, ST3GAL5, FOXQ1, STX17, NSMF, ABR, TBC1D10C, SYT5, RTKN, PDLIM7, EFHD1, COL11A1, TMEM171, TMEM44, XAF1, LRRC8D, SLC24A1, CD84, RANGAP1, KCNN3, IRAG1, SCARB1,
CCDC102B, MAN2B2, ACTB, ELAPOR1, C6orf89, KATNAL2, RXRA, CD22, DNAAF19, RBP4, C1QL1, SLC38A3, LCP2, AHCYL2, NTSR1, SRL, KIRREL2, HMMR, GSS, RASL10A, PEX5L, CCDC152, LRRC27, OTX1, NOVA2,
ZNF713, GALR1, CNTNAP2, STX4, SERINC5, GRIP1, TANC2, ZSWIM6, ATP11A, CTTNBP2NL, GARIN1B, VSTM2A, PLA2G4A, NFE2L1, GNG8, DEPDC4, FECH, ERBB3, GIMAP4, MMS22L, ZNF853, RFFL, HSPB8, CLPTM1L, TMC6,
SERPINB8, FKBP5, ISG15, CYP7B1, GPC4, OPALIN, DMAC2L, SIGLEC10, PPP1R36, RECQL5, PPP1R42, MX2, GIMAP8, TTYH2, TEX26, GEM, BCL2, CCNI2, ZFYVE1, DAP, FAM13C, GNAI2, GLDN, TMEM229A, CABYR,
GDF1, BBS4, RIN2, NEK3, CAVIN2, NETO1, PTPN14, NPL, DDR1, PDZD8, MRAP, FXYD5, FGD4, TSC22D1, VXN, LOC150519, CRISPLD1, CTIF, TLR5, ATP6AP2, ID3, MYADML2, ATP10A, USP35, GLUL,
RGL3, LINC-PINT, MID1IP1, FARP1, HSPB1, PCDH11X, DHCR7, TNFRSF1A, BCR, TNIP2, SLC40A1, IFT70A, PLCE1, PRKD2, BMP8B, PPFIBP1, TRAM2-AS1, CLDN5, LYRM9, RENBP, EYA2, KLRC2, WNT5B, F3, MKRN3,
RGS14, MCUB, SMAD6, PLCG2, ABCD1, CTSV, ENG, HSP90AA1, AKIRIN2, ENO1, PCLAF, NWD1, DHRS3, BST2, BAIAP3, LOC440084, MLKL, LRRC43, OR2AK2, STARD13, GRB14, OLIG1, KCNA4, CLEC14A, ARNT2,
RAB5C, ANTXR2, CXCL2, WLS, SYNJ2, EGLN3, HDGFL1, SYNJ1, LMO1, SYT11, SIGLEC11, ACOX3, KCTD10, CAT, CARTPT, SLC25A21, VANGL1, PLD1, CFAP251, CYB5R2, ZFHX3, NELFE, VCP, AK5, IFIT3,
SENP5, MYBPHL, PTPRO, ADGRL4, REST, HMGB3P22, PIEZO2, CXCL12, EXOC3, MYDGF, PYCR2, LINC01102, PLEKHA4, ID1, CENPO, SIPA1L2, ARHGAP24, PEAK1, LRRC32, TTLL7, ACVRL1, RNF141, LINC00839, TIMP2, CRHBP,
NUDT14, PIP4K2A, MYLK, ADGRG1, TIMP3, PXMP4, SEMA4A, GPR37, SGSH, ECE1, TBC1D22A, HBG1, ABLIM2, F11R, DSCAML1, CCL2, RASGRF2, GAMT, GRB10, IFITM2, SEMA3B, PRR5L, CHPF2, RTL8C, PPFIA2,
CPEB2, GJB6, SUSD5, ENAH, KANK3, ZNRD2, IFITM1, KIF11, CLBA1, GRM5, DPYS, BACE2, EIF3C, ENOX2, VAC14, ACP5, ITM2A, CDKN1C, AHR, RMI2, FBXO7, ETS1, CHEK2, EOGT, POU3F2,
DTX3L, L3MBTL4, ANO3, PTPRJ, RASD2, QPCT, RGS4, SSX2B, TRIM59, CCN2, LOC100289058, AP2B1, PNPO, LOC344593, ADSS1, SHB, CDK18, ITGA2, EPAS1, ANAPC15, SRP14P1, ACBD5, DNAAF9, SOX11, CDH13,
GIMAP5, C2orf72, FSCN1, TMEM121, SDC3, COL4A5, DRC9, FOLH1, TMTC1, QTRT2, C4orf50, TCN2, PNPLA3, NDE1, JAKMIP3, SLC29A4, EPB41L2, ACAN, CCND1, JAG1, LINC01551, FAM81A, SPECC1, NDC1, ARSF,
PXDN, LY96, CFD, DUSP7, LRRTM1, GRAMD1C, ANKRD13C-DT, NCAN, RNF157, ANKMY2, CDH8, SAT1, ASXL3, LYL1, SIK3, P2RY2, CLIC4, ITGB3, CFAP144P1, PLXDC2, RTF2, ZMAT4, MBNL3, EGFR, TBC1D14,
ANXA4, LDB3, P2RY14, SYNDIG1L, NQO1, CNP, SEPTIN10, PRKG2, ATAD2, IL18R1, KLHL32, USP18, PNLDC1, TADA3, LOC441601, CTNND1, PSAT1, CERS1, EMP1, LRRC4C, PCDH9, CHGA, CDH20, DSCAM, SCARB2,
UBQLNL, SWAP70, ACKR3, SLC13A5, DMRT2, LGALS8, CREG2, KLF4, FKBP9, TCHH, CYB5D2, STXBP6, SSTR1, ADAMTS19, CA2, GLRA3, SLC1A2, ITPRIPL2, CFAP52, CYLD, CALM2, SYT6, BDH2, FOXA2, POMGNT1,
CDK6, SGK2, ST6GAL1, SLFN5, MYOZ2, CCNYL1, SYT17, DBN1, TSKU, NECTIN3, SLC35A2, TMEM268, SYNGAP1, KCNS3, RAMP3, CES5A, POMP, TAPBPL, SLC38A11, TMEM176A, TSPYL5, CMPK2, HES4, HMG20B, EPHB4,
PCYOX1, TINCR, PACRG, LASP1, JAM2, CTSS, SLC9A9, USB1, HSPBP1, RASGRP3, LACC1, PALS1, UBA7, SLC6A13, GPR62, FRK, VIM, PARM1, TOM1L2, CRB2, SAPCD2, CD248, LOC441454, LOC100289350, DRC1,
BIRC3, LIMS2, GUCY1A1, OSBPL8, LINC03122, FES, IMPA2, RHOG, SH3BGRL3, PCDH17, PADI2, SHISA9, PPP1R3C, PPIF, NEO1, RAB6B, IL13RA2, TVP23A, ZNF473CR, WASF2, SLC14A1, TTL, FBN1, IDH2, CCK,
FAM149A, LOC100294033, ENPP2, TAGLN2, SIRT3, CCDC88A, AKIRIN1, LOC728819, APOLD1, CCDC85A, CTAGE11P, HTR1D, TMEM235, KCNIP3, E2F3, CLCA4, GGT5, CNDP2, MYOF, TLN2, HARBI1, TMEM144, MCHR1, SH2B3, SH3PXD2A,
ETFB, MTARC2, LDB2, LEF1, ARHGEF4, PRICKLE2, SOX2-OT, LDAH, SNX9, GPR149, MAFK, ANKRD30BP2, CLINT1, B3GAT2, GPIHBP1, PTPN5, AHSA2P, TIE1, LOC145837, MYH9, DUSP22, CSPG4, EGFL6, FGFR3, LMO3,
SYDE2, ESAM, FAM120AOS, KCTD17, BACE1, APP, B9D1, RHBDL2, CTSO, CIB1, CHRNA7, PRKD1, RNFT2, TRIM56, GPR17, NIPA1, TEX264, HSPD1, POU3F1, POPDC1, TRPS1, ADGRB1, TMEM123, TRPV3, OR8B8,
KCNA5, ADGRG6, OR2M4, FYCO1, DDX3Y, CPNE5, PAPSS1, MATN3, DCAF4, TGFBR2, MIR663AHG, OLIG2, UCHL1, DENND1A, TMSB4Y, MAOB, BEST1, VWDE, SCO1, GRID1, NECAB1, P2RY1, NEU4, WNK1, LRRTM2,
DUSP6, RNASE1, NECAB2, GSTO2, BTC, BABAM2, SOWAHC, PCDH10, SATL1, CTXN1, GNAQ, SNPH, PPP2R5A, SLC35F1, AMPD3, ZRANB3, KL, SLC7A5, PNMA8B, ZKSCAN2, EVI2B, RABEP1, ALDH2, GNG7, TAF10,
TBX2, MYH7, MOGAT1, NICOL1, SNORC, CHST3, MT1B, SLC27A4, DYSF, ALDH7A1, ENDOU, KLRC3, LAMP2, ATP13A4, WDR1, PWWP2B, ALCAM, COBLL1, XPR1, PTPN11, TCP11L1, PHLPP1, PTGDS, FGF13, BCAP31,
MYL5, CSF2RA, ZNF503, SPIN4, ARMCX2, RHOQP3, PSMB10, PRKCSH, AKAP13, QKI, LOC389895, SLITRK2, WWC1, ZMYM2, CCN5, HCFC2, AQP4, WARS1, EPB41L1, S1PR5, SLCO2B1, WDR86, MXRA5, BEX4, GPR88,
MRO, GSG1L, LOC729305, NLN, ARSL, MAN1B1-DT, CRYBG3, MRPL41, MORN5, RAB7B, CD226, PLAU, ANKRD18DP, SUSD1, SLC12A2, CKMT2, NKX6-2, ADGRF5, TRIP12, MON1A, LAPTM5, CBR1, DYNC1I2, CFAP206, SLC6A9,
KCNH5, DCUN1D4, JAKMIP1, LOC100270746, PLEKHM3, CAST, TMCC3, TMEM132C, PECAM1, CDC42BPB, ADK, KIF21B, QPRT, UBXN8, PCDH11Y, GNPDA1, NMU, ARHGEF6, SLC3A2, KIF1A, UROS, PDLIM4, CHMP1A, DENND1C, HMGCS1,
GRN, KLHL5, LRRIQ1, PABIR2, MT1L, EMC10, PTP4A1, TSPAN6, OR2L13, ARSA, MIS18BP1, DLGAP2, TOX2, VCPIP1, PLAAT3, SLC71A1, MAL, RBMS3, PFDN6, POLD4, IFI44, NPHP1, PDE2A, LIX1, PODXL,
DDI2, STK3, NEURL1B, PIERCE1, S100Z, FZD2, RHOQ, SLIT1, C1orf52, SMIM10L2A, RAB36, ETS2, NEDD9, ASAP1, RAP2B, DMWD, PRELID2, GFRA1, FMNL2, HSP90AB1, HSPA4, TOMM34, PHF11, CDH9, KLRC4,
SHROOM4, CX3CL1, DOCK10, C2orf80, WIPF1, FAM86C2P, CIDEA, IFI44L, OAF, HEG1, IL1RAP, KAZALD1, SLC39A12, APOD, CALY, QDPR, ANOS1, SCAND1, CLIC5, ITPR3, BLOC1S1, ACY3, VAV2, NRGN, SEMA5B,
RGS9BP, GLUD1, SPRR2G, MAGT1, NCAM1, ADCY7, ARMC9, SCFD2, TLK1, DDX60L, RHBDD2, ABCC4, ALKBH6, COL25A1, FYRD1, MBD2, COL9A3, CRYZ, CD38, FAM161B, DLG5, KCNJ5-AS1, RHOA, NLGN4Y, SMIM10L2B,
DLC1, CHSY3, PJA2, RASSF5, ZNF277, KIF21A, DUSP18, RAB11B, RAB27B, SLC15A3, CERCAM, LY6H, SOD1, FAM171A1, TPP1, SLC17A6, ALK, CCDC88C, OSBPL3, NLK, AGTPBP1, FERMT1, ROBO1, AOAH, MARCHF4,
UBE2L3, CTNNA2, SKIL, ALDH1B1, FAM184B, CDT1, EZR, GUF1, AGA, TNS1, PRDX6, PTPRF, PEDS1-UBE2V1, LIAS, NMI, MAST3, HYOU1, SLIT2, MFSD12, DNAAF11, RERG, IL10RA, GRAMD2B, C1orf122, VPS41,
HERC6, CACNA2D4, KIF6, MPST, MAPRE1, HSPA12B, ROBO4, MT1A, IQCJ, NDUFAF3, PSME4, PARP12, LYLDT1, TNFSF13, PDK3, IL6R, PTPRS, ASAP3, PTPRK, IQGAP1, SLC30A1, CFAP43, RALB, WNT6, PPEF1,
QTMAN, LZTS1, PDK4, CLIP3, DOCK4, BMP7, CNKSR3, NECAB3, DACT3, TXNRD1, RBM43, PCDH15, SLC39A10, MT1M, RNASET2, WNT3, FDX2, GSTK1, DNAJC5, CNIH3, FKBP9P1, ATL1, LRP11, UACA, ZNF217,
TRAPPC10, DPYD, TPBG, ABCA1, MECR, SNX7, ADGRA1, TMEM191C, EMG1, HENMT1, MITF, BCL11B, SPX, HABP4, PKD1L2, IMPACT, IL13RA1, RANBP3L, B9D2, STBD1, CTNND2, MAOA, OPA1, HMGN5, GDPGP1,
ALDH6A1, C8orf48, DCC, CCDC92, SP110, RNF24, OR7E36P, PLK2, MAP3K8, TAC1, SLC30A10, CDH6, VMA21, MOG, CYYR1, MAFF, CTXN3, GABRA5, GDPD2, SNX32, TWSG1, TRIM38, HBG2, GLT8D2, EEIG1,
RND3, GCLM, PPIC, CD34, GMIP, TMEM54, CABLES1, NPNT, KCNH8, ABCG2, SPAST, FOXI1, VGF, P2RX7, APOC1, TRMT2B, B3GNT7, NTPCR, PDGFRB, SUCLG2, TMEM47, SLC49A4, SIN3B, IFT54, PPP1R14A,
KCNQ3, ST8SIA4, PARP9, CMTM5, LPAR1, PDZD2, BMPR2, POC1A, GPATCH4, DHX37, TNFRSF11A, DNAJC11, POPDC3, ANLN, RPA4, STOML1, PLXNB1, MET, DRC3, ERLN, MATK, FTH1, SLC10A4, ITPR2, BEX3,
TP53TG5, NUTF2, MEST, HEPH, LGALS9C, CCDC170, CYREN, ME1, CCL28, RAB31, BLOC1S6, EPHA10, UHMK1, CCDC39, FAM20A, GNAO1, CRIP2, GRIK4, CHEK2P2, GTF2H5, HTR7, TGM2, CLIP2, SYNPO, LACTB2,
ERF, ERMN, ADGRE5, TXLNB, PIF1, VWA3A, CHST1, ALDH5A1, SLC45A3, PTGIS, SDHCP2, OXTR, CDC14A, DIAPH2, RYR3, ASTN1, PRTFDC1, EXOC6B, SESN3, C21orf91, CST5, C11orf97, SOX2, SYNM, GMFG,
BZW1, PTDSS1, EPHX1, MIR100HG, CCDC74B, AP3B1, NLRP3, FKRP, MAN2A1, FOXD4L4, HDAC1, RAB3IL1, PTRH2, SEMA3D, TMEM191A, MGC2889, SOX5, PLK3, DRC2, F12, OLR1, RHPN1, ENPP4, RHCE, CPOX,
KIF2A, CD63, PLEKHG1, ZCCHC24, REEP1, GJC2, OSBPL1A, HSDL2, PPP2R5C, TCF7L2, NOTCH2NLA, NEMP2, WBP11, IL32, TMEM131L, TMEM91, CSPG5, TMEM132B, ANKIB1, MEAF6, GLUD2, LPCAT2, ACSS3, ASCL2, SLC13A3,
CHD3, SLC7A11, WNT4, SORCS1, PCYT1B, CLPB, GAS2, CCDC14, C2CD4C, KPNA3, SARAF, ADD1, ACVR1C, DPYSL5, IDS, ASPA, LDHD, NABP1, EVI2A, DIPK1A, CSRNP3, TENM2, SLC15A2, FBLN5, DDX60,
KCNJ8, ZDHHC4, RIMBP2, EPSTI1, PRKACB, SFRP2, NPAS4, MRAS, ISOC2, CACNA2D1, SEC14L5, RRM2B, RHOBTB2, RS1, TIPE3, NR2F2, NPY, OVOS1P, LRRTM4, FNIP1, CCDC178, KATNIP, BBS2, SLC24A4, LINC01098,
TOX, TRIML2, GNAL, SPAG16, FTH1P20, OAZ2, C1GALT1, ATRNL1, DRC11, CSF1R, SERPINI1, PEX19, BTG3, ARLN, GALNT10, PSMD13, FILIP1, PLEKHB1, TOP1MT, LOC339803, PEG3, FAP, TSLIG3A, EXOC3-AS1, XPO6,
DNAH5, ACOT13, DNAJB1, STARD7, MRPL55, TMEM204, UQCC2, TBX3, PDGFA, ERAP1, IFITM4P, ANKRD55, TSGA10, MAG, RNASEL, ABCC9, TRIM49, ENGASE, PLAAT1, MPV17L2, CC2D2B, PCDHB4, TMED5, SEMA4D, SEC14L2,
ISYNA1, ALDH4A1, SCARF2, FLI1, MYO1B, ERG, GALNT15, RORB, AGPAT5, C2CD2, SPEF1, UGT8, CDHR1, RCSD1, SOX21, CASP7, GCC2, ADSS2, GIMAP1, PRKCA, CORT, TMEFF2, MATN4, PLB1, LOC391334,
C1orf216, PALMD, SUMF1, RGS5, SOX13, FRAS1, ACLY, BLID, SEMA6D, KLHL42, OR7E156P, NPTX2, RNF213, SEPTIN7, URB1-DT, MYORG, MRPL49, NTN4, CHRM5, ARL8B, FGF7, CCDC102A, ISOC1, TUBB3, SDK2,
VASN, TAFA1, PREX1, CCDC71L, ENKUR, RDH10, PLP1, SRPK2, C6orf62, VIPR2, LINC01260, LRP4, KIAA1671, PRKAG2, SPANXB1, DNAJC10, HSPA12A, KCNC2, HYDIN, PLS3, MIAT, ARAP2, LARP6, ITGB8, ELFN2,
DIO3OS, SLC19A3, RAP2A, IFT80, MCTP2, SUDS3, PDYN, BAMBI, PWWP3B, MYRF, SCD, RSPO4, GLTP, WNT2B, ZDHHC24, SLC8A3, EIF2AK2, MAPRE2, IMPG2, FZD4, CHST11, CFAP157, APOL6, INPP5D, FADS2,
TLR4, HSPA1A, BCAP29, TSPAN3, NPAS3, CAPN3, PEDS1, DISC1, NUDT16, TPRG1L, ARHGAP42, ADAP1, DOCK5, SHISA4, PLPPR5, CEBPA, SETD3, GNA14, A2M, RHEB, DDN, BICC1, KCNE3, BLVRB, SMARCA5,
GHR, PNMT, ATPAF1, GEN1, SMAD3, SHC3, ODAD4, ZKSCAN1, DNAI4, HHEX, ANKRD45, RIMBP3, CASC15, TMOD2, CAMKV, HUWE1, FBXO32, DOCK1, WASL, CST3, MTMR6, CMTM8, SPPL3, CEP41, PLAAT4,
UGGT2, GREM2, NAALAD2, SYT16, PARP14, METTL8, YWHAG, MAP1B, LOC100129361, FMN1, AMIGO2, GDI1, HSPH1, ACSL1, TMED8, PHLDA2, RLIM, BCAT1, CHADL, CPT1A, TEN1, LOC399815, TSR2, PRKAR1A, CCDC86,
TPPP3, KCNJ2, YWHAB, PCSK1, DNAJA4, PMP22, FAM86B3P, RASAL2, FAM86C1P, HTR2A, KIAA1549, AADAT, IRF9, IFT22, CRYGA, RABEP2, XRCC4, FKBP11, DCTN1-AS1, CLCN6, PTPRN, GNG10, FANK1, NPC2, GRIN1,
CTSC, PEBP1, HMGB3P6, DAAM2, CHMP2B, GADD45GIP1, TNIK, NEK10, VEGFB, TMEM196, RAB6A, HES1, PLIN5, ELL2, AMFR, CREM, RNF13, SHISA7, COPB2, GSAP, B3GNT9, ANXA3, NIM1K, TMEM63A, TAF13,
RAB10, CETN4P, LRRK2, TAPT1-AS1, HRH1, CORO6, MFN2, STOX1, MYLK2, VPS35, GNG12, TLL2, WFDC2, DDA1, UTRN, DCX, TNNI3, NNT, DPYSL3, NDST1, ZC3HAV1L, HPSE2, DOCK8, INPP5F, TMEM53,
PRR5, RCBTB2, DCN, CTNNA1, CDC42SE2, TUBB4B, IGSF3, DEF6, LOC729683, IGFBP7, SPRED1, COPS9, TMEM33, ABITRAM, NCOA4, PPP2R2B, ADGRF5P1, LOC100288929, CLIC2, LIMD1, MN1, PTPDC1, OAS1, AR, TBC1D8B,
POLE4, JAM3, CFAP276, LRTM2, CAPZB, CNN1, TKT, PGRMC1, FNDC3B, CDH4, TGFB2, SFTPC, SPATA6, PALLD, OSBPL10, MSANTD3, IMPA1, CHCHD10, PROS1, FOXC1, NRAS, UQCC5, MPPE1, YBX3, EXTL1,
CSMD3, RPRD1A, ARID5B, PDE1C, SLC23A2, WDR47, MRPL42P5, NBL1, DYNLL1, TOX3, B3GALT2, ASAH2, CALU, NIT2, PRMT2, RTN3, RAB3GAP1, HIF3A, CNPY3, HEPACAM, RLIMP3, EHF, FYB1, BTBD9, NHSL3,
CFAP184, PPP2R2C, MRPS25, PTPRN2, KIFC3, HSP90B1, PRXL2A, MTIF2, CYTIP, DLX1, AAGAB, NPY5R, MT1H, LOC100129034, TRIM36, CYP1B1, ENOSF1, ANTKMT, YARS1, FANCL, HMGB3, VCX, GYG2, LAMTOR1, GALK2,
PNPLA6, SLC22A3, SPR, HTR2C, ARRDC4, PON3, PPP2R2A, CACNB1, PTRH1, CAB39, RAB2A, SHROOM2, ALG1L1P, B4GALT2, CCDC159, SVIP, RALA, FOXP2, ITCH, TRIM51EP, OAT, FHIT, TNC, ATRN, ADAMTS4,
ARHGAP10, CNMD, NGRN, SSC4D, ENTPD1, ZFR2, CCDC85B, B3GNT2, DRD5, NINJ2, ATP2A1, RAB5A, RAB7A, WDR48, HRK, CFAP221, DOK6, TMEFF1, CALCOCO2, FMOD, STS, PHKB, IGSF5, WDFY4, PRXL2B,
GAL3ST1, SAMD15, MOBP, NEK6, PSENEN, C19orf18, CLCN3
